Organism: Homo sapiens
Source: Harmonizome dataset HMDB Metabolites of Enzymes
Set type: metabolite
Association: protein-metabolite associations by manual literature curation
Measurement: association by literature curation

Genes (77):
ABCB4, APOA5, ARFGAP1, ATP10A, ATP10B, ATP10D, ATP11A, ATP11B, ATP11C, ATP8A1, ATP8A2, ATP8B1, ATP8B2, ATP8B3, ATP8B4, ATP9A, BDH1, CEPT1, CHKA, CHPT1, CLC, LCAT, LPCAT1, LPCAT2, LPCAT3,
LRAT, LYPLA1, LYPLA2, MOGAT2, PCTP, PCYT1A, PCYT1B, PEBP1, PEBP4, PEMT, PITPNA, PITPNB, PITPNM1, PITPNM2, PITPNM3, PLA2G10, PLA2G12A, PLA2G12B, PLA2G15, PLA2G1B, PLA2G2A, PLA2G2C, PLA2G2D, PLA2G2E, PLA2G2F,
PLA2G3, PLA2G4A, PLA2G4B, PLA2G4C, PLA2G4D, PLA2G4E, PLA2G4F, PLA2G5, PLA2G6, PLB1, PLCD3, PLD1, PLD2, PLD3, PLD4, PLD6, PLSCR1, PLSCR2, PLSCR3, PLSCR4, PLSCR5, PLTP, PNPLA6, PTDSS1, SCGB1A1,
SGMS1, SGMS2

Set: PC(16:1(9Z)/20:3(8Z,11Z,14Z))
Link: http://www.hmdb.ca/metabolites/HMDB08014
